Gene list: Psub3(WBbt:0006875)
Species: Caenorhabditis elegans
Database: WormEnrichr library Anatomic Associations WormBase 2018
Set type: genes associated with an anatomical structure

Genes (21):
- ftt-2 (14-3-3 domain-containing protein;14-3-3-like protein 2)
- gpa-16 (Guanine nucleotide-binding protein alpha-16 subunit)
- inx-3 (Innexin-3)
- lin-26 (Transcription factor lin-26)
- meg-1 (Protein meg-1)
- mes-1 (Protein mes-1)
- mes-3 (Polycomb protein mes-3)
- mom-2 (Protein mom-2)
- mrg-1 (Mortality factor related protein 1)
- nhr-2 (Nuclear hormone receptor family member nhr-2)
- nos-3 (Nanos-type domain-containing protein)
- par-6 (Partitioning defective protein 6)
- pie-1 (Pharynx and intestine in excess protein 1)
- plp-1 (Transcriptional activator plp-1)
- pos-1 (RNA-binding protein pos-1)
- scc-1 (Sister chromatid cohesion protein 1)
- sdz-33 (F-box associated domain-containing protein sdz-33)
- sdz-36 (SKN-1 Dependent Zygotic transcript)
- sdz-4 (F-box domain-containing protein)
- spn-4 (RRM domain-containing protein)
- sun-1 (Sun domain-containing protein 1)
